Myofibroblast, Bone marrow
Mus musculus, CellMarker 2.0

Cell Ontology: CL:0000186
Papers: Heterogeneous bone-marrow stromal progenitors drive myelofibrosis via a druggable alarmin axis. Cell stem cell 2020 (PMID 33301706) | Single-cell RNA sequencing infers the role of malignant cell in drug-resistant multiple myeloma. Clinical and translational medicine 2021 (PMID 34918874) | Single-cell transcriptomics of LepR-positive skeletal cells reveals heterogeneous stress-dependent stem and progenitor pools. The EMBO journal 2021 (PMID 34957577)
Tissue: Bone marrow
Condition: normal

Marker genes (5):
- Limch-1: experiment (PMID 33301706)
- Igfbp7 (insulin-like growth factor binding protein 7): experiment (PMID 33301706)
- Wisp-2: experiment (PMID 33301706)
- Acta2 (actin alpha 2, smooth muscle, aorta): experiment (PMID 34957577)
- Nkg7 (natural killer cell group 7 sequence): experiment (PMID 34918874)
